Set: Bone U2-OS BTO:0001938 CYTO BioRep1 heavy
Species: Homo sapiens
Database: Enrichr library ProteomicsDB 2020
Set type: proteins with high abundance in a cell line or tissue by mass spectrometry
Resource: https://www.proteomicsdb.org/

Genes (261):
TBX3, MAGEC1, NAP1L4, HSP90AB2P, CARS1, CAP1, PSMC6, IDH1, MYH9, FARSA, CDO1, RNPEP, LPIN1, UAP1, CCT5, SMG9, TCP1, GPI, MANSC1, TNRC6C, ADAT1, KLC2, ENO1, GYG1, MAGEA4,
XYLB, PALLD, PRMT1, MAP1A, DYNC1LI1, EIF2S1, PFAS, KPNB1, A2M, HSP90AA1, RPL3, FLNC, TUBB4B, PAICS, FSCN1, TLN1, RARS1, DPYSL3, LARS1, DDX6, CASZ1, IARS1, CSPP1, CAD, ACOT7,
TPCN1, ASNS, WDR1, PHGDH, PLIN3, LMCD1, CCDC88A, PSMC3, HSP90AB1, CCT7, PAK2, BCOR, PPP2R1A, CTTN, PHF21A, HMGCS1, PGM2, YARS1, CPNE3, NAP1L1, STARD13, MVP, PSMD2, CHORDC1, FCER1G,
CCT6B, CD2AP, GFPT1, EIF3A, TUBB, CROCC, CBFA2T2, NPEPPS, CCT2, G6PD, SLAIN2, PSMC1, FASN, ITGB8, RTCB, ACLY, MTHFD1, KNTC1, ACO1, PABPC4, SEPTIN11, PDCD6IP, PABPC1, CCT4, TXNRD1,
HGS, DNM1, SNX14, EEF1A2, PGK1, PTPN23, TTC21B, PSMD1, HSPA4, GTF2IRD1, PAPSS1, KLC4, LMTK2, PPP4R1, REST, LATS1, FLNB, FERMT2, FKBP4, GDI2, USP40, ZBTB2, SEC31A, DARS1, HDAC7,
ADH5, NSFL1C, CAPN2, CTPS1, KDM6A, NMT2, MAP4, AMPD2, EPB41L3, CCT3, FBXO11, BARD1, EIF2B4, LYST, EVI5, PSMC4, PPM1G, UBA1, EIF4A1, SENP6, VCL, CCT6A, TTL, FAM114A1, CCT8,
STIP1, RPL5, IL18, TSPYL5, EML4, RAN, IQGAP1, ABI1, TUBB2B, VARS1, PDLIM4, ALDOC, ADSL, RRM1, CNDP2, PPP3CA, DYNC1H1, PHF12, VPS4B, GNL1, PRDX1, USP5, PPME1, PPM1F, KATNAL2,
UGP2, TUBB4A, EEF1G, EPC1, PHLDB1, TWF1, BAG3, LTN1, PPP1R13L, PPP2R1B, SIK2, TRIP13, CCNB1, PKM, PGD, DPYSL2, BLMH, SARS1, IQGAP3, ANXA6, NDEL1, DNM1L, QARS, TOM1, PAK1,
AARS1, KIF5B, ARHGAP39, EIF3C, HSPH1, IMPA1, VCP, RANGAP1, TKT, EPRS1, FAAP100, TRERF1, TARS1, GSR, POLI, AHDC1, ACTN1, PRMT5, CLTC, UPP1, TUBA4A, RIC8A, NDRG1, FBXW11, EIF3B,
POTEF, EEF2, KARS1, UBR4, DCTN1, NDRG3, NARS1, RGL2, IMPDH2, FLNA, PAFAH1B1, LARP6, DPYSL4, DYNC1I2, LIMCH1, ERCC6L, DCTN2, GART, PPP2R2A, HSPA8, MAGED2, PLXNA2, CUL7, STAU1, TUBB6,
TCP11L1, PA2G4, TUBB3, TNRC18, AHCY, TFG, PSMD11, ALDOA, PSMD3, SREBF2, ATIC
